immunodeficiency 15B
Danio rerio, Alliance of Genome Resources disease annotations

A severe combined immunodeficiency characterized by onset in infancy of life-threatening bacterial, fungal, and viral infections, failure to thrive, impaired differentiation and activation of immune cells, and hypo- or agammaglobulinemia but relatively normal B and T cell numbers that has material basis in homozygous or compound heterozygous mutation in the IKBKB gene on chromosome 8p11.21.

Identifier: DOID:0111959
Synonyms: IMD15B; SEVERE COMBINED IMMUNODEFICIENCY DUE TO IKK2 DEFICIENCY
Parent terms: is a autosomal recessive disease; is a severe combined immunodeficiency; is a IMMUNODEFICIENCY 15
Evidence codes: IEA electronic annotation

Associated genes (1):
- ikbkb (inhibitor of nuclear factor kappa B kinase subunit beta): implicated via orthology, IEA based on IKBKB (Hsa)
